ABCE1 (Homo sapiens): relations recorded in curated interaction databases

ABCE1 interacts with AARS1 (BioGRID) [PMID 25659154]; ABCF1 (BioGRID) [PMID 25659154]; ABLIM1 (BioGRID) [PMID 25659154]; ACAT1 (BioGRID) [PMID 25659154]; ACLY (BioGRID) [PMID 35831314]; ACOT7 (BioGRID) [PMID 35008187]; AGR2 (BioGRID) [PMID 30575818]; AIF1L (BioGRID) [PMID 25659154]; AIFM1 (BioGRID) [PMID 25659154]; AK2 (BioGRID) [PMID 25659154]; AKAP1 (BioGRID) [PMID 34079125]; ANAPC2 (BioGRID) [PMID 34079125]; ANK2 (BioGRID) [PMID 25659154]; AP1B1 (BioGRID) [PMID 22863883]; APEX1 (BioGRID) [PMID 25659154]; ARHGAP24 (BioGRID) [PMID 36168627]; ARHGEF16 (BioGRID) [PMID 35831314]; ARPC5 (BioGRID) [PMID 25659154]; ASNS (BioGRID) [PMID 25659154]; ATG16L1 (BioGRID) [PMID 30196744, 37689310]; ATG9A (BioGRID) [PMID 34369648]; ATP6V1A (BioGRID) [PMID 25659154]; ATXN10 (BioGRID) [PMID 25659154, 35271311]; ATXN2 (BioGRID) [PMID 35271311]; ATXN2L (BioGRID) [PMID 25659154].
ABCE1 interacts with BCL6 (BioGRID) [PMID 35008187]; BIRC3 (BioGRID) [PMID 30948266]; BMX (IntAct/BioGRID) [PMID 31980649]; BRD2 (BioGRID) [PMID 36736316]; BRD4 (BioGRID) [PMID 31239290, 32416067]; BRD7 (BioGRID) [PMID 30940648]; C16orf96 (BioGRID) [PMID 25659154]; CACNA2D1 (BioGRID) [PMID 25659154]; CAPRIN1 (BioGRID) [PMID 35271311]; CAPZB (BioGRID) [PMID 35271311]; CBR3 (BioGRID) [PMID 25659154]; CBX3 (BioGRID) [PMID 25659154]; CBX5 (BioGRID) [PMID 25659154]; CCDC124 (BioGRID) [PMID 35271311]; CCND1 (BioGRID) [PMID 21654808]; CCNF (BioGRID) [PMID 36114006]; CCNY (BioGRID) [PMID 25659154]; CD274 (BioGRID) [PMID 32941674]; CD44 (BioGRID) [PMID 25659154]; CD59 (BioGRID) [PMID 25659154]; CDC42 (BioGRID) [PMID 31871319]; CENPJ (IntAct/BioGRID) [PMID 26638075]; CFTR (IntAct) [PMID 26618866, 36012204]; CGAS (BioGRID) [PMID 30471916]; CIAO1 (BioGRID) [PMID 23891004, 25659154, 37689310].
ABCE1 interacts with CIAO2B (BioGRID) [PMID 23891004]; CIP2A (BioGRID) [PMID 25659154]; CISD1 (BioGRID) [PMID 25659154]; CNIH4 (BioGRID) [PMID 25659154]; CORO1C (BioGRID) [PMID 25659154]; CPSF3 (BioGRID) [PMID 25659154]; CPVL (BioGRID) [PMID 25659154]; CSNK2A1 (BioGRID) [PMID 35271311]; CSTB (BioGRID) [PMID 25659154]; CTCF (BioGRID) [PMID 35271311]; CTNNB1 (BioGRID) [PMID 27684187]; CTSA (BioGRID) [PMID 25659154]; CTSB (BioGRID) [PMID 34709727]; CUL3 (IntAct/BioGRID) [PMID 21145461, 35563538]; CUL4A (BioGRID) [PMID 25659154]; DCP2 (BioGRID) [PMID 24778252]; DCXR (BioGRID) [PMID 25659154]; DDR2 (IntAct/BioGRID) [PMID 35384245]; DDX1 (BioGRID) [PMID 35831314]; DDX18 (BioGRID) [PMID 25659154]; DDX46 (BioGRID) [PMID 25659154]; DIABLO (BioGRID) [PMID 22863883]; DKC1 (BioGRID) [PMID 25659154]; DNAJC7 (BioGRID) [PMID 25659154]; DNM1L (IntAct/BioGRID) [PMID 29128334].
ABCE1 interacts with DPP4 (BioGRID) [PMID 34709727]; DSG2 (BioGRID) [PMID 25659154]; DUSP22 (BioGRID) [PMID 28675297]; DUT (BioGRID) [PMID 25659154]; DYNLL1 (BioGRID) [PMID 25659154]; DYRK1A (BioGRID) [PMID 30979931]; E2F1 (BIND) [PMID 12808131]; EBP (BioGRID) [PMID 25659154]; EEA1 (IntAct/BioGRID) [PMID 29568061]; EGFR (IntAct/BioGRID) [PMID 31980649]; EGLN3 (BioGRID) [PMID 26972000]; EIF2S3 (BioGRID) [PMID 35271311]; EIF3A (BioGRID) [PMID 35271311]; EIF3B (BioGRID) [PMID 35271311]; EIF3D (BioGRID) [PMID 25659154]; EIF3E (BioGRID) [PMID 35271311]; EIF3F (BioGRID) [PMID 19615732]; EIF3G (BioGRID) [PMID 35271311]; EIF3H (IntAct/BioGRID) [PMID 19615732, 35271311]; EIF3J (IntAct/BioGRID) [PMID 32296183, 35271311]; EIF3M (BioGRID) [PMID 35271311]; EIF4A1 (BioGRID) [PMID 35271311]; EIF4A3 (BioGRID) [PMID 25659154]; EIF4G1 (BioGRID) [PMID 24248602]; EIF5 (BioGRID) [PMID 35271311].
ABCE1 interacts with ELOC (BioGRID) [PMID 25659154]; EP300 (BioGRID) [PMID 33742100]; EPB41 (BioGRID) [PMID 25659154]; EPB41L2 (BioGRID) [PMID 25659154]; EPB41L3 (BioGRID) [PMID 25659154]; ETF1 (BioGRID) [PMID 25659154]; EWSR1 (BioGRID) [PMID 25659154]; EXOSC4 (BioGRID) [PMID 25659154]; EZH2 (BioGRID) [PMID 36517590]; FANCI (BioGRID) [PMID 25659154]; FBL (BioGRID) [PMID 25659154]; FBXO6 (BioGRID) [PMID 22268729]; FDPS (BioGRID) [PMID 25659154]; FGFR2 (IntAct/BioGRID) [PMID 35384245]; FKBP5 (BioGRID) [PMID 35271311]; FLNA (BioGRID) [PMID 25659154]; FLNB (BioGRID) [PMID 25659154]; FLOT1 (BioGRID) [PMID 25659154]; FLOT2 (BioGRID) [PMID 25659154]; FUBP3 (BioGRID) [PMID 25659154]; FURIN (BioGRID) [PMID 34709727]; FYN (BioGRID) [PMID 25659154]; G3BP2 (BioGRID) [PMID 35271311]; GADD45GIP1 (BioGRID) [PMID 25659154]; GAS2L3 (BioGRID) [PMID 25659154].
ABCE1 interacts with GLB1 (BioGRID) [PMID 25659154]; GLS (BioGRID) [PMID 35831314]; GMDS (BioGRID) [PMID 35831314]; GNA11 (BioGRID) [PMID 25659154]; GNAQ (BioGRID) [PMID 25659154]; GNAZ (BioGRID) [PMID 25659154]; GNB1 (BioGRID) [PMID 25659154]; GNB4 (BioGRID) [PMID 25659154]; GNG5 (BioGRID) [PMID 25659154]; GNS (BioGRID) [PMID 25659154]; GSK3B (BioGRID) [PMID 30711629]; GSPT1 (BioGRID) [PMID 25659154, 35271311]; H1-2 (BioGRID) [PMID 25659154]; H2BC18 (BioGRID) [PMID 25659154]; H3-5 (BioGRID) [PMID 25659154]; HAX1 (BioGRID) [PMID 25659154, 32877691]; HDAC2 (BioGRID) [PMID 30737378]; HEXB (BioGRID) [PMID 25659154]; HM13 (BioGRID) [PMID 25659154]; HMGB2 (BioGRID) [PMID 35271311]; HNF4A (BIND) [PMID 14988562]; HRAS (BioGRID) [PMID 30442766]; HSCB (IntAct/BioGRID) [PMID 28380382]; HSPA8 (BioGRID) [PMID 27684187, 32687490]; HSPE1 (BioGRID) [PMID 25659154].
ABCE1 interacts with IFITM3 (BioGRID) [PMID 34709727]; IGF2R (BioGRID) [PMID 25659154, 33961781]; ILK (IntAct/BioGRID) [PMID 23455922]; IMMT (BioGRID) [PMID 25659154]; IQGAP1 (BioGRID) [PMID 25659154]; ISYNA1 (BioGRID) [PMID 25659154]; ITFG1 (BioGRID) [PMID 25437307]; ITGA4 (BioGRID) [PMID 22623428]; ITPRID2 (BioGRID) [PMID 25659154]; JUN (IntAct) [PMID 25609649]; JUP (BioGRID) [PMID 25659154]; KARS1 (BioGRID) [PMID 25659154]; KCNK3 (IntAct) [PMID 36012204]; KCTD10 (BioGRID) [PMID 31280863]; KDR (IntAct/BioGRID) [PMID 35384245]; KIF5B (BioGRID) [PMID 25659154]; KRAS (BioGRID) [PMID 30442766]; LMNA (BioGRID) [PMID 25659154]; LMNB1 (BioGRID) [PMID 25659154]; LMNB2 (BioGRID) [PMID 25659154]; LMTK2 (IntAct/BioGRID) [PMID 35384245]; LMTK3 (IntAct/BioGRID) [PMID 35384245]; LRRK2 (IntAct) [PMID 24725412, 31046837]; LTK (IntAct/BioGRID) [PMID 35384245]; LTO1 (BioGRID) [PMID 25659154, 33961781, 35271311].
ABCE1 interacts with LYN (BioGRID) [PMID 25659154]; MACF1 (BioGRID) [PMID 25659154]; MAIP1 (BioGRID) [PMID 25659154]; MAP1B (BioGRID) [PMID 25659154]; MAP1LC3B (BioGRID) [PMID 31006538]; MAP4 (BioGRID) [PMID 25659154]; MAPK1 (BioGRID) [PMID 25659154]; MAPRE1 (BioGRID) [PMID 25659154]; MAX (BIND) [PMID 12808131]; MCM2 (BioGRID) [PMID 25963833]; MDN1 (BioGRID) [PMID 25659154]; MED23 (BioGRID) [PMID 25659154]; METAP2 (BioGRID) [PMID 35271311]; METTL14 (BioGRID) [PMID 36597993]; MFGE8 (BioGRID) [PMID 25659154]; MMS19 (BioGRID) [PMID 22678362, 25659154]; MSN (BioGRID) [PMID 25659154]; MVK (BioGRID) [PMID 35831314]; MYC (BIND/BioGRID) [PMID 12808131, 29467282]; MYO6 (BioGRID) [PMID 25659154]; NAA10 (BioGRID) [PMID 25659154]; NAA40 (BioGRID) [PMID 33916271]; NAT10 (BioGRID) [PMID 25659154]; NDUFA13 (BioGRID) [PMID 25659154]; NDUFA4 (BioGRID) [PMID 25659154].
ABCE1 interacts with NDUFA5 (BioGRID) [PMID 25659154]; NDUFAF4 (BioGRID) [PMID 25659154]; NR2C2 (BioGRID) [PMID 30463901]; NR3C1 (BioGRID) [PMID 31182584]; NRAS (BioGRID) [PMID 30442766]; NTRK1 (BioGRID) [PMID 25921289]; NUMA1 (BioGRID) [PMID 25659154]; OR2C1 (BioGRID) [PMID 25659154]; PAK3 (BioGRID) [PMID 25659154]; PAK4 (IntAct) [PMID 29100370]; PDHA1 (BioGRID) [PMID 25659154]; PDIA3 (BioGRID) [PMID 22863883]; PEBP1 (BioGRID) [PMID 25659154]; PEG10 (BioGRID) [PMID 25659154]; PFDN2 (BioGRID) [PMID 25659154]; PFKL (BioGRID) [PMID 25659154]; PITRM1 (BioGRID) [PMID 35831314]; PLEKHA4 (BioGRID) [PMID 31091453]; PLS3 (BioGRID) [PMID 35831314]; PNP (BioGRID) [PMID 25659154]; POC5 (IntAct/BioGRID) [PMID 26638075]; POLR1B (BioGRID) [PMID 25659154]; POLR2C (BioGRID) [PMID 34079125]; PPM1G (BioGRID) [PMID 25659154]; PPP1CB (BioGRID) [PMID 25659154].
ABCE1 interacts with PPP1CC (BioGRID) [PMID 25659154]; PPP1R15A (IntAct) [PMID 29109149]; PPP2R2A (BioGRID) [PMID 25659154]; PPP6C (BioGRID) [PMID 25659154]; PRCP (BioGRID) [PMID 25659154]; PRKACA (BioGRID) [PMID 25659154]; PRKAR2A (BioGRID) [PMID 25659154]; PRKN (BioGRID) [PMID 24244333, 29180628, 32914432, 35256949, 35509820]; PSIP1 (BioGRID) [PMID 25659154]; PSMA2 (BioGRID) [PMID 25659154]; PSMA5 (BioGRID) [PMID 25659154]; PSMB3 (BioGRID) [PMID 25659154]; PSMC2 (BioGRID) [PMID 25659154]; PSMD1 (BioGRID) [PMID 25659154]; PSMD13 (BioGRID) [PMID 25659154]; PSMD14 (BioGRID) [PMID 25659154]; PSMD4 (BioGRID) [PMID 25659154]; PSMD8 (BioGRID) [PMID 25659154]; PSPC1 (BioGRID) [PMID 35271311]; PTER (BioGRID) [PMID 26344197]; PTGES3 (BioGRID) [PMID 25659154]; PTPN11 (IntAct) [PMID 35384245]; PTPRF (BioGRID) [PMID 25659154]; PYGB (BioGRID) [PMID 35831314]; RAB35 (BioGRID) [PMID 25659154].
ABCE1 interacts with RABIF (BioGRID) [PMID 35831314]; RAC1 (BioGRID) [PMID 31871319]; RAC2 (BioGRID) [PMID 31871319]; RACK1 (BioGRID) [PMID 35271311]; RALA (BioGRID) [PMID 25659154]; RAP2B (BioGRID) [PMID 25659154]; RAVER1 (BioGRID) [PMID 25659154]; RBBP7 (BioGRID) [PMID 25659154]; RBM42 (BioGRID) [PMID 35271311]; RBM8A (BioGRID) [PMID 35271311]; RFC4 (BioGRID) [PMID 25659154]; RHOA (BioGRID) [PMID 31871319]; RHOC (BioGRID) [PMID 31871319]; RHOD (BioGRID) [PMID 31871319]; RHOF (BioGRID) [PMID 31871319]; RHOG (BioGRID) [PMID 31871319]; RHOH (BioGRID) [PMID 31871319]; RHOJ (BioGRID) [PMID 31871319]; RHOU (BioGRID) [PMID 31871319]; RIPK1 (IntAct/BioGRID) [PMID 31980649]; RIPK4 (IntAct/BioGRID) [PMID 26972000]; RNASE2 (HPRD) [PMID 12578357]; RNASEL (BioGRID/HPRD) [PMID 7539425]; RND2 (BioGRID) [PMID 31871319]; RNF123 (BioGRID) [PMID 29676528].
ABCE1 interacts with RNF2 (BioGRID) [PMID 24457600]; ROS1 (IntAct/BioGRID) [PMID 35384245]; RP2 (BioGRID) [PMID 25659154]; RPL19 (BioGRID) [PMID 35271311]; RPL21 (BioGRID) [PMID 25659154]; RPL22 (BioGRID) [PMID 35271311]; RPL32 (BioGRID) [PMID 25659154]; RPL35A (BioGRID) [PMID 25659154]; RPL36 (BioGRID) [PMID 25659154]; RPL4 (BioGRID) [PMID 26344197, 35271311]; RPL5 (BioGRID) [PMID 35271311]; RPL7 (BioGRID) [PMID 26344197]; RPRD1B (BioGRID) [PMID 25659154]; RPS11 (BioGRID) [PMID 35271311]; RPS12 (BioGRID) [PMID 25659154]; RPS16 (BioGRID) [PMID 35271311]; RPS20 (BioGRID) [PMID 35271311]; RPS25 (BioGRID) [PMID 25659154]; RPS27 (BioGRID) [PMID 25659154]; RPS29 (BioGRID) [PMID 25659154]; RPS3A (BioGRID) [PMID 26344197]; RPS4X (BioGRID) [PMID 35271311]; RPS6KA3 (BioGRID) [PMID 35831314]; RRP12 (BioGRID) [PMID 25659154]; RRP1B (BioGRID) [PMID 25659154].
ABCE1 interacts with RTCB (BioGRID) [PMID 35831314]; RTRAF (BioGRID) [PMID 25659154]; RYBP (IntAct) [PMID 34316702]; S100A10 (BioGRID) [PMID 25659154]; SAE1 (BioGRID) [PMID 25659154]; SAFB (BioGRID) [PMID 25659154]; SDF4 (BioGRID) [PMID 25659154]; SDHB (BioGRID) [PMID 25659154]; SF3A1 (BioGRID) [PMID 25659154]; SFXN4 (BioGRID) [PMID 25659154]; SIRT7 (BioGRID) [PMID 22586326]; SKIC3 (BioGRID) [PMID 25659154]; SLC25A4 (BioGRID) [PMID 25659154]; SLC51A (BioGRID) [PMID 26496610]; SMARCA5 (BioGRID) [PMID 25659154]; SMC1A (BioGRID) [PMID 25659154]; SMC4 (BioGRID) [PMID 25659154]; SNAP23 (BioGRID) [PMID 25659154]; SNRPF (BioGRID) [PMID 25659154]; SOCS1 (IntAct/BioGRID) [PMID 31980649]; SOX2 (BioGRID) [PMID 34732716]; SPRTN (BioGRID) [PMID 33567341]; SRC (BioGRID) [PMID 25659154]; SRM (BioGRID) [PMID 25659154]; SRP19 (BioGRID) [PMID 35271311].
ABCE1 interacts with SRP68 (BioGRID) [PMID 35271311]; SRP72 (BioGRID) [PMID 35271311]; SRP9 (BioGRID) [PMID 25659154, 35271311]; SRRM2 (BioGRID) [PMID 25659154]; STARD9 (BioGRID) [PMID 25659154]; STAU1 (BioGRID) [PMID 23125841, 30948266]; STRAP (BioGRID) [PMID 25659154]; SUCLG2 (BioGRID) [PMID 25659154]; SUPT16H (BioGRID) [PMID 25659154]; SURF4 (BioGRID) [PMID 25659154]; TAF1 (BIND) [PMID 12808131]; TBCD (BioGRID) [PMID 25659154]; TECR (BioGRID) [PMID 25659154]; TEX101 (IntAct/BioGRID) [PMID 30097533]; TFAM (BioGRID) [PMID 25659154]; TGOLN2 (IntAct/BioGRID) [PMID 29568061, 35696571]; THOP1 (BioGRID) [PMID 35831314]; TIMM21 (BioGRID) [PMID 25659154]; TIMM23 (BioGRID) [PMID 25659154]; TIPARP (BioGRID) [PMID 35439318]; TMEM17 (IntAct/BioGRID) [PMID 26638075]; TMEM216 (IntAct/BioGRID) [PMID 26638075]; TMPO (BioGRID) [PMID 25659154]; TMPRSS11B (BioGRID) [PMID 34709727]; TMPRSS2 (BioGRID) [PMID 34709727].
ABCE1 interacts with TOMM20 (BioGRID) [PMID 25659154]; TOP2A (BioGRID) [PMID 35271311]; TP53 (BioGRID) [PMID 25659154]; TPP1 (BioGRID) [PMID 25659154]; TRIM28 (BioGRID) [PMID 29955894]; TRIM67 (BioGRID) [PMID 36215168]; TSN (BioGRID) [PMID 25659154]; TSR1 (BioGRID) [PMID 35271311]; TTC29 (BioGRID) [PMID 25659154]; TUBA4A (BioGRID) [PMID 34079125]; TWF1 (BioGRID) [PMID 25659154]; UBASH3A (BioGRID) [PMID 18006034]; UFL1 (BioGRID) [PMID 25659154]; ULBP3 (BioGRID) [PMID 25659154]; USP11 (BioGRID) [PMID 33567341]; USP50 (IntAct/BioGRID) [PMID 19615732]; USP7 (BioGRID) [PMID 25659154]; VAPA (BioGRID) [PMID 26344197]; VAPB (BioGRID) [PMID 26344197]; VCAM1 (IntAct) [PMID 22623428]; VCP (BioGRID) [PMID 35562734]; VDAC2 (BioGRID) [PMID 25659154]; VDAC3 (BioGRID) [PMID 25659154]; VIM (BioGRID) [PMID 25659154]; VIRMA (BioGRID) [PMID 29507755].
ABCE1 interacts with WARS1 (BioGRID) [PMID 35831314]; WDR1 (BioGRID) [PMID 25659154]; WDR5 (BioGRID) [PMID 33022573]; WDR77 (BioGRID) [PMID 25659154]; WWOX (BioGRID) [PMID 30619736]; XPO1 (BioGRID) [PMID 26673895]; XRCC5 (IntAct/BioGRID) [PMID 26496610]; YAE1 (BioGRID) [PMID 25659154, 35271311]; YWHAH (BioGRID) [PMID 25659154]; ZNF207 (BioGRID) [PMID 25659154]; ZRANB1 (BioGRID) [PMID 35944360].